Organism: Homo sapiens
Source: Harmonizome dataset CTD Gene-Disease Associations
Set type: disease
Association: gene-disease associations by manual literature curation
Measurement: association by literature curation

Genes (2959):
PTCH1, GAGE1, CNR1, CNR2, IL24, PDX1, TYMS, TYMP, NR5A2, NRP1, PTHLH, GADD45A, SST, EPCAM, SOD2, ATRX, SLC29A1, BCL2L1, KRAS, MEN1, AHR, RB1, TNF, ZNRF3, RAP1GAP,
PLAU, FOXP1, MMP9, FGF13, TNFRSF10B, MSLN, EFEMP1, FXYD3, TSC2, TP53, VEGFB, MANF, CFLAR, PTGS2, DAXX, BRCA2, CXCL8, TGFB1, TNFSF10, SSTR3, SSTR2, CTNNB1, TFPI2, DPYD, HIF1A,
WT1, TERT, SSTR1, SPINK1, PPARG, PALB2, CDH1, IFNA2, IFNA1, IFNA5, SYCP1, PTEN, CD44, CDKN2A, NFKBIA, PALLD, KDR, ABO, LY6E, STAT3, VEGFA, CASP3, CDKN1A, AKT1, CASP8,
CCND1, BCL2, RELA, BAX, CASP9, PARP1, JUN, CCNB1, BIRC5, FAS, MAPK1, IL6, MAPK3, MYC, IL1B, EGFR, HMOX1, DDIT3, MAPK14, H2AX, IFNG, CDKN1B, CCNA2, CDK1, FOS,
CCL2, NFKB1, MAPK8, NQO1, EGR1, SP1, IGF1, BIRC3, BRCA1, HSPA5, GPX1, GDF15, ICAM1, GSK3B, BAK1, NFE2L2, MMP2, GCLC, COL1A1, FASLG, CCNE1, VCAM1, CAT, ABCC2, CYP1A1,
CEBPB, XIAP, NOS2, F3, MDM2, CDK2, CAV1, IL1A, GSTP1, IL2, HRAS, PTGS1, EDN1, MAP2K1, APAF1, MKI67, ANXA2, PCNA, HSPB1, MGMT, ATF4, CASP7, MCL1, ABCB1, CYCS,
MPO, SOD1, ATF3, CSF2, IL10, TOP2A, BAD, CHEK1, NOS3, PMAIP1, BID, EGF, ABCC1, LGALS3, SQSTM1, SLC2A1, ABCG2, CDK4, GSTA4, XBP1, TIMP1, CEBPA, RAF1, CYP1A2, ACTA2,
INSIG1, EPHX1, SAT1, FN1, CASP6, HSPE1, SGK1, SPP1, THBS1, CLU, SERPINE2, MAPK9, ATM, SERPINE1, PPARA, TXNIP, ODC1, PRKCD, FASN, PRKCE, STMN1, MAP1LC3B, MMP13, GJA1, STAT1,
CTSB, FGF2, SERPINB2, VLDLR, BIRC2, ALB, TNFRSF1A, DNMT1, DDIT4, IGF1R, UCP2, CTSD, CXCL1, RPS6KB1, CCN2, EIF4EBP1, UGT1A1, BNIP3, RAD51, AURKA, AGT, CYBA, ID2, CASP12, MMP3,
CCND3, HSPA8, PPARD, BECN1, POR, CXCL10, CALR, ABCC5, ABCC3, ABCC4, CYP1B1, CDC25C, PRDX6, UBE2C, IKBKB, VIM, MT2A, SIRT1, BTG2, GSTM3, MTOR, IL4, TXNRD1, LEP, PRKCA,
CD14, TPI1, FOXO3, IRS1, GSR, ANXA3, HSP90AA1, MMP1, SPARC, CXCL12, IGFBP2, PLK2, EDNRB, APP, MAP2K4, CD36, TGFB2, ASS1, PLAT, NDRG1, ARL6IP5, XRCC1, NR3C1, ALDOA, CRYAB,
LDHA, CXCR4, TIMP3, TFRC, E2F1, TNFRSF11B, HSPD1, CDC20, SREBF1, HGF, PTK2, BBC3, APEX1, ID3, MBP, TGFA, ALDH1A1, GSTM2, BUB1, PMP22, DUSP1, TAGLN, BCL2L11, MAP2K2, DCN,
JAK1, MCM7, IER3, NGF, HSPA1A, LPL, KRT8, NR1I2, PROCR, ANXA1, SLC2A2, COL1A2, AIFM1, SLC3A2, JUNB, GADD45G, PPP1R15A, COL3A1, SESN1, CREB1, INS, PDGFA, GAPDH, GHR, CHEK2,
GPX3, TCF4, JUND, SOCS3, SMAD2, CCL20, KLF4, TGFBR2, FOXO1, NUPR1, NR4A1, CDC6, KAT2B, IGFBP3, ENO1, TFPI, CCND2, GCLM, CITED2, ERBB2, MCM2, EPO, CXCL2, DUSP5, XRCC5,
PPARGC1A, LDLR, KRT18, ADM, CYBB, SRC, PTTG1, FHL2, CCNG1, NUSAP1, SLC2A3, PRDX1, FLT1, WNT5A, MCM4, NCF2, VDAC1, ACSL1, GSTA1, BDNF, MAP2K6, CX3CL1, FOSL1, SLC7A5, CYP2C9,
AKAP12, PTGES, PRDX2, IRF1, G6PD, CASP1, KLF6, IGFBP5, APOE, GFAP, SLC22A5, CREBBP, F2, ERRFI1, XDH, TCF7L2, ARF1, NEDD9, S100A4, CASP2, HDAC1, SNCA, HMGB2, GSN, CYP3A4,
ERCC1, G0S2, ATR, PLA2G4A, TRIB3, TEK, GSTM1, LCN2, PLA2G2A, B2M, UGT1A8, ITPR1, CDCA7, MME, MCM6, MAPK10, EP300, HSPA2, ANXA5, CYP2E1, SCD, DUSP6, AR, LDHB, ACE,
TIMP2, KEAP1, SESN2, EEF1A1, GSTO1, FHL1, RRM2, EPOR, CD38, MSH2, CCNB2, ALDH2, MAP3K5, CP, TPD52L1, FDFT1, TMSB4X, IL1R1, HELLS, CCL3, PDK4, TAP1, PPP3CA, RPSA, ESR1,
GSTA2, IGFBP7, CYP19A1, S100A9, NRIP1, PLK1, TNC, PIR, MAF, RRAS, RPS6, RBBP4, HBEGF, DIABLO, PBK, HSPA9, ENPP2, TRAF1, RGS2, TNFAIP3, HBB, WEE1, PKM, S100A8, PRKCB,
SMAD7, LMNB1, MALAT1, NME1, MGP, ACTB, SMAD3, GPX2, GSTA3, BNIP3L, CENPF, NR1H3, CPT1A, RARA, MMP7, STC2, FYN, MSMO1, MXI1, MVP, SLC25A4, TF, SCARB1, RAC1, TAT,
AKT2, CD9, CAPN2, CHUK, ITGA2, DNMT3B, ALDOC, LHB, MAP2K3, TGM2, CCL5, DCT, NDUFS8, AURKB, INHBA, HPRT1, CKS2, NRG1, SLC16A1, CASP4, ANGPTL4, CCN1, IGF2, SRXN1, PDIA3,
FKBP5, ATF5, RBP1, SLC30A1, SERPINH1, MGST1, SHC1, BIK, BMP2, TPM1, TP53I3, BAG3, CDKN2C, BGN, GAP43, IL1RN, IFI6, BLVRB, HMGCR, HSPA1B, PLD1, ITGB3, CXCL9, SERPINB5, LOX,
NEK2, BUB1B, MAOA, VDR, RARB, MIF, FADD, AREG, ADRB2, CDK6, TNFRSF10A, CYP26A1, RAD51AP1, GLS, PCK1, ABCA1, XRCC3, ANKRD1, H1-0, TUBA4A, PRC1, KIF23, PLAUR, NQO2, ELF3,
MAD2L1, SFN, FGF1, HSPH1, RGS4, CCNF, MSH6, TNFSF11, IGFBP1, HMGCS1, LIF, SLC1A2, NFKB2, PRKDC, ACTG1, MYB, TH, EFNA1, TNFRSF19, TRIB2, EPHX2, S100A10, ERCC2, NOX4, SULF2,
KRT5, LRRFIP1, SCPEP1, LGALS1, FABP4, SPHK1, HNRNPA1, ATP5PO, PERP, SLC40A1, ACADM, EIF2S1, CKS1B, MAPKAPK2, GEM, TMSB10, ASAH1, TNFSF9, S100P, NPPB, HSP90AB1, GOT1, IL18, SULT1A1, RHOU,
LGALS8, FSCN1, ACAA2, HAL, CDKN1C, ABL1, CDC25A, FOSL2, TPX2, TLR4, DSC2, GCH1, F2R, MMP14, BCL2A1, DKK1, EZR, TGFBI, H1-2, NEDD4L, ALAS1, TK1, ACO1, IRS2, GATA3,
COL6A1, MYLK, CLDN1, OAT, RPL6, S100A11, ABCB4, DAPK1, ALAD, GRN, KLF10, MMP12, POLE2, SQLE, ARHGAP5, CYP2B6, HSP90B1, FSTL1, RBPMS, ESR2, DPP4, TJP1, TTK, MCM5, RXRA,
NCF1, ITGAV, SDC2, ACO2, FABP5, TP53INP1, FANCD2, PITPNC1, PHB1, KIF20A, POU5F1, RAMP1, CDKN3, TSPO, CEBPD, ACSL3, HSF1, CDC25B, BCL2L2, TPD52, IVNS1ABP, SPTBN1, GSTT1, OGG1, CD40,
RBP4, GLUL, CKB, FKBP4, CA2, CTSH, HHIP, BTG1, BHLHE40, ITGB1, CD74, NETO2, SELENOP, MTUS1, TNFRSF21, LGALS3BP, VWF, IFIT1, RHOA, NUDT1, PTGDS, SDC4, EIF2A, KNG1, FAM107B,
FBP1, UGCG, TMEM97, APOA1, NAMPT, ACACA, APOB, PRKCZ, SFRP2, SMAD1, POLB, ACTG2, FTH1, LMNA, HPGD, PKP2, CYP7A1, EMP1, APC, HERPUD1, PECAM1, SLC7A11, EIF2AK3, GGT1, GSS,
CRABP2, GH1, IFNB1, TOP1, ARRB1, LMO7, CYP3A5, CBR1, CPE, FMO5, TNFRSF12A, DNAJB1, XRCC6, SERTAD1, SEMA3C, IGFBP4, CYP8B1, TPM3, HMGB1, FGFR1, SKP2, AQP1, FANCG, FZD1, RGL1,
AFP, KLK3, AXL, NAP1L1, ZFP36L1, ID4, CTSL, CTH, SLC2A4, SP3, CD4, GLI1, FGFR2, MR1, RFC3, TNNI3, TGFBR1, NFIL3, MT1A, ME1, ADIPOQ, NASP, PER2, ERP29, MYBL2,
DHFR, STAR, CAMK2A, ECH1, CDC42, CENPE, LIFR, MKNK2, GSK3A, HTRA2, PSAT1, PRKAA1, PHLDA3, PHLDA2, MAP3K8, G6PC1, NFIB, IFI30, EIF1, ARHGDIB, SCG2, EDNRA, YWHAE, PPIA, DAB2,
ATP1B1, CENPA, SELP, AKR1B1, DMBT1, AGR2, RPLP0, IDE, CDCA3, IL15, REL, ECI1, IRX3, ZMYND8, HSPA4L, CHI3L1, EMP3, ACAT1, LAMC2, HSD11B1, RASSF1, C1QB, SLC1A5, DUSP4, FSHB,
CRP, UNG, CCNG2, FRMD4B, RAD51C, CTNNA1, ARG1, MAFF, ATP2A2, ATP1A1, CKM, TGIF1, RUNX2, COX5A, CNN1, PTPRD, ENC1, CYP17A1, ITGA5, SLC31A1, MTHFD2, RPA3, BRAF, NES, CD40LG,
FUCA1, RACGAP1, PROM1, HSPB2, EPAS1, DST, PDLIM7, GFRA1, ATP6V1A, PER1, LBP, LCAT, HNF4A, UGT1A10, PDE4B, ADAM19, MAPKAPK3, MET, HES1, AKR7A3, CREM, RFC4, ACOX2, RRM2B, FOXA1,
TUBB2B, RAB31, PRL, PLIN2, BMP7, ACAT2, ACP5, AKR1C3, CD24, LYZ, IER5, IFITM1, SERPINB1, CRABP1, FANCC, TNFRSF1B, PLSCR1, FHIT, TNFAIP2, UBC, TKT, HMMR, CHAC1, SOX4, IFRD1,
PTPRE, GADD45B, TUBB, GPAM, ELK1, TRAF2, CAPG, STIP1, ABCC6, TXN, ASNS, ID1, CADPS2, FNDC3B, IL12B, BCL6, MAP2, EEF2, GPX4, EEF1G, NINJ1, ISG20, SRM, CLDN3, ABLIM1,
N4BP2L1, KCTD12, GSPT1, PRKCI, UHRF1, SLC1A1, PHLDA1, NFKBIB, HK2, ERCC4, KLF5, WARS1, TFDP1, SNAI2, UCP1, POLA1, SOX9, MYH10, GATA2, RHOB, UGT1A9, CUL5, KCNA5, ARRDC2, BGLAP,
UGDH, HSD17B2, MT1X, BAG1, MX1, MAL, NUCB2, CD55, TMPO, CD68, GJB2, ALOX5, EHMT2, RPA1, CDK5R1, NUDT7, PPM1A, HMGCS2, FOSB, PGD, PSMB4, CYP26B1, CIDEA, SMOX, EFNB2,
MLH1, S100A3, SLC20A1, GAS6, GPER1, TUBB2A, BHMT, H4C3, PRKD3, PDCD5, SNX10, ATP2A1, SDCBP, CYC1, COL4A1, BMAL1, DUSP10, SLC6A8, HTRA1, PLEKHA2, RGCC, RECK, MMD, SET, NFE2L1,
SYNCRIP, PNP, KRT17, NFAT5, EGR2, MCM3, HDAC3, HDAC4, CLIC1, RARRES1, FBLN2, CCPG1, HSDL2, ALAS2, GRIA3, NR2F2, NUCLEOLIN, S1PR1, TAOK3, ERN1, PRNP, CES1, PDK1, AK4, UCHL1,
ALDH1A3, SLPI, MT-CO1, FUT8, SFXN1, TMT1A, GZMA, RUNX3, IL12A, CES2, ALDH3A1, HSD17B4, ACACB, LYN, ECHS1, COL6A3, PLEKHA5, RBL1, ITGA3, PLD2, NET1, GOLGA8A, ATP5F1B, PFKP, LIG1,
TUBB6, RRAD, PIK3CA, MYH7, PIM1, CRIP2, SOX18, ERBB4, POU2F1, SPC25, CEACAM1, UGT1A6, UGT1A7, ANPEP, ECT2, ATP2B1, ELAVL1, CFTR, MN1, PARP2, TNFRSF14, KDM4B, EGR3, ETS2, VCAN,
KLF9, DBN1, ATP5MC1, FEN1, AQP4, YWHAZ, GSTM4, NR1I3, CDC37, UQCRB, H19, KCNJ8, RPS27L, SRGN, RGS16, RORA, CANX, PTX3, TBX3, SLC2A5, CYP24A1, EHHADH, CYP2A6, SLC27A2, CLDN4,
IRF7, NBN, HNRNPH1, RAC2, EIF4G1, BSG, PDLIM1, TP73, ARNT, ADRB1, PALS2, DRAM1, ALOX5AP, ASPM, ORM1, TSC22D3, AKR1C1, JAK2, SLCO2A1, BDH1, CNN3, FAH, F8, BLM, ITGA6,
DHRS3, TCIM, KITLG, PTPN13, INPP1, LACTB2, FABP1, TLR2, NPC2, HDAC2, NOCT, PIGA, COL18A1, MYCN, SNAI1, EIF5, HEXB, ADA, GATA4, SLC27A1, CSRP3, CYP2S1, MIR34A, KDM5B, PLPP2,
PDLIM5, RTKN, RAB40B, CAB39L, KCNH2, CTSS, LITAF, CFL1, CST3, RPS6KA1, ANGPT2, ITGAM, HSPB8, CPT2, TUBB3, CCR5, CLMN, PXMP2, PRPS1, H2BC5, CXXC5, TUFM, THRA, RGS5, GLO1,
NOS1, MELK, PDE4DIP, PA2G4, MDK, CDH2, RELB, DES, ANXA4, KIF2C, GAL, PDIA4, EXOC4, NUCKS1, NMT2, DEK, BTF3, XPO1, CD34, BMI1, FAM107A, CFB, BCLAF1, BTG3, APOC1,
CD59, TCF19, IDI1, TSC22D1, TRPV1, RAN, FADS1, RAD50, PLCB1, PCK2, PRLR, PDXK, SFRP1, SLC16A6, ASF1B, ACSL5, PGR, DAG1, SNCG, GPLD1, GPR137B, NEXN, MBNL1, ATG7, ADAMTS1,
FCGR3A, POMC, SERTAD4, TRADD, AHCY, LMCD1, PRKAA2, SLC16A3, PAICS, TFF3, TAC1, EIF4E, MYL1, S100A1, XAF1, CLTC, SRPX, PRIM1, GSTM5, CPT1B, ALDH7A1, ERBB3, IL11, SMPD3, PEBP1,
MCAM, DFFA, PTPN3, PSRC1, COX17, ATXN3, MERTK, OAS1, IL33R, CAMK2B, BDKRB1, NR1D1, SOCS2, IL1R2, FUBP1, RASL11B, RAD54L, TFDP2, TOPBP1, FNDC5, TFF1, ACADVL, ACADL, TALDO1, EEF1A2,
COX6A2, LTBR, LIMA1, PTPRG, CLGN, SMARCA2, DTYMK, PHGDH, GJB1, DNMT3A, HADH, HTATIP2, PLK3, ZMAT3, NFIX, MARCKS, S100B, CSF1, ECHDC3, EFNB3, MFGE8, SLC25A20, TRIP13, EFHD1, DKK3,
FLNC, EIF2S2, PSIP1, UGP2, PCOLCE, PDCD4, PTP4A1, BCL3, RUNX1, MIR21, GPT, PLOD3, NABP1, HPCAL1, ARHGAP24, AMHR2, FST, FABP3, CYP11A1, ALDH3A2, TPM4, GSTK1, PON1, KRT19, CDC34,
SKAP2, MAPK11, TRAF4, STK17B, RBBP8, PRKCH, ATP7A, PLOD2, CDKN2B, MGLL, ERMP1, PRODH2, ZIC1, CSF1R, IKBKG, MCM10, SPTAN1, LGMN, SDS, IFI44, TFAP2A, AK3, ASL, EIF3A, ETFA,
EIF4G2, ABCG5, POLA2, ST13, FCGR2A, GDF10, DDX17, GPSM2, CXCL5, MAT1A, TRIB1, MDH1, NPPA, PPIB, DSP, TMC6, E2F3, CLDN7, PSMC3IP, ST3GAL1, ST3GAL5, GTF2E2, TNNC1, PLLP, UGT1A3,
FAABTP, DVL1, KAT6B, APH1B, ITGB4, PPP1R3C, IDH2, LEF1, DECR1, CACNA2D1, ACAA1, DLG1, TPP1, DBF4, ALOX12, THBS2, SLC25A5, OLR1, CIRBP, MYH6, S100A6, ADIPOR1, GPC4, MLPH, TSPAN5,
SDHA, VCL, HSD3B2, IRAK2, IFITM3, CDA, MBNL2, GM2A, SCUBE2, GAD1, ELOVL6, CYP4B1, SDC1, SORBS1, STOM, NID1, CXADR, STAT5B, CAV2, TRIM22, KIF14, FARS2, TOP2B, BORA, ROBO1,
COL4A2, TSPAN4, NT5E, ATF2, HSPA4, TRIM2, PROS1, NREP, GRB14, ATP5F1A, MDH2, MAP3K6, TAGLN2, NAT1, ITGB7, SH3BGRL, AP1S2, STK17A, COX7A2, PTGR1, FOXM1, KPNA2, PRDX3, ISG15, SFPQ,
WFDC2, GPAT3, COL12A1, SPON1, KPNB1, RAD23B, SLC25A10, ILK, PDPK1, PLN, CFD, GNMT, SLC38A2, DBI, F5, CCAR1, MFN2, PALM2AKAP2, GPM6B, CEL, CDH13, H3-4, WSB1, EIF4A2, PAK1,
GLRX, KIF11, FCGR2B, ZMYND11, FAM171A1, TMEM117, C1GALT1, PHYH, PRKACA, BAMBI, ANG, CCT2, ENPP1, IRF9, NOTCH1, ZFP36, A2M, ADCY9, KIF3A, LRPAP1, GALNT3, BMP5, COMT, NPY, PGK1,
EREG, DGAT2, PSMB2, MB, TDO2, VCP, OXTR, BCAR1, CYB5A, CTSC, FBXO32, TUBA8, MATN2, PELO, MFN1, ITGB2, PPIF, DYNLL1, CDH11, OLFML3, RACK1, CALD1, PHEX, TNFAIP8, PSMC2,
CSRP2, E2F2, ZBTB16, SMC2, HLA-A, GPC6, AP3S1, ERC1, CLTRN, SLC19A1, PFKFB3, GRIA1, CCNE2, SELE, AQP3, SLC22A8, SULT1E1, AK2, PPL, MAP3K1, BACH1, P2RY2, ATG5, SPINT2, SYNGR1,
G2E3, MPST, ELF1, GRB10, ACKR3, TST, PLK4, ADK, SOD3, BMP4, CIB1, UACA, VEGFC, C1S, RFC2, PPIC, MAP7, ENTPD2, CTBP2, HDAC6, CHD2, PPP1R2, CCN4, CYP3A7, CYP2C8,
LAMP2, PSMA1, NR2F1, TOB1, DLD, HAMP, SLC22A7, ATF6, AKR1C2, ABCG1, GPNMB, FAT1, CKAP2, DNAJC12, PDE2A, RGS10, SPAG5, PSD3, UCK2, IL7, CPS1, RND2, LPAR6, SYBU, PKDCC,
TSPAN3, AKR1A1, PPP1R1B, CALB1, CLK1, KYNU, FBXO5, ANLN, PGF, MAPT, MYCBP2, THBD, ARHGAP29, RUNX1T1, GALM, GSTT2, HMGN2, TACC1, CTNNAL1, MACF1, KRT23, GOLGA4, HINT1, KIT, PAK3,
S1PR3, CSK, CALM1, CYP2D6, IL5, ST7, UBL3, APBA3, RALB, NDUFA9, CDC45, S1PR5, SORBS2, COX6A1, CBX3, AKR1B10, PIK3R1, KIF1A, CENPU, UTRN, TIPIN, ARHGEF3, IL6ST, AGTR1, LPAR1,
PLTP, RSAD2, HMGA2, PRSS23, SAA1, CYP2C19, PDGFRB, ALDH1B1, OGDH, LCK, CD69, SERPINF1, POSTN, SLC39A8, INSIG2, C1QA, ADD3, FKBP1B, SMAD6, WDHD1, TANK, MAP1LC3A, RRBP1, PHIP, SCNN1A,
MYD88, NPM1, MT3, PDGFB, SIDT2, AMFR, PKN2, CEP68, SEPTIN6, RBM17, GSTZ1, STAT6, PAPSS2, CA3, SLC6A6, SLC5A5, NAV2, SLC7A8, CRYL1, P4HA2, NRTN, ALDH4A1, ENO2, RET, PAH,
HIPK2, RND1, NHERF1, CGA, UCP3, LIPE, PPP2CA, DNAJA1, KLK2, PBX3, AKAP8, BBS2, IL27RA, TMEM47, COMMD3, DLGAP5, ACTC1, COL11A1, MGST2, MXD1, CXCL14, JPT1, CD52, BSCL2, TFAP2C,
GLB1, UBE2D3, CAVIN2, ETV4, RABGAP1L, CSE1L, FGL1, CD274, SYNJ2, ADRA1B, GLRB, TXN2, HMOX2, PPP1R12A, THY1, SMAD4, ARRDC3, GLUD1, MUC1, HNRNPA2B1, HSD11B2, CYP7B1, DHCR24, TMEM37, VAV3,
CDH17, RNASEH2A, GRINA, KCNK1, EI24, BCR, RHOQ, ARHGEF7, CGREF1, PELI1, ELOVL2, TYROBP, PSMB5, LRP1, ATRNL1, RBCK1, CEBPG, GPD2, BCAT1, RTN4, ARHGDIA, RNASE4, DEPDC7, SOCS1, KRT80,
CCNDBP1, NBL1, HCK, ADAM9, ADCY7, GAB1, FRZB, DFFB, ATP5IF1, MMUT, STX3, IDO1, EIF4B, ABAT, KLHL24, PTGER3, PGAM1, RCAN1, MAT2A, UBD, FABP7, BEX1, DCX, SH3YL1, POLK,
ALPK2, COL16A1, SSBP2, KIFAP3, LIN7A, EMP2, CBX5, GART, RAPGEF4, COTL1, CACYBP, TNS3, RPL27A, CDKN2D, PPBP, IMPA2, TRAP1, RANBP1, MYO5A, TP53BP1, FADS2, PYGL, IFIT3, CD80, NTRK2,
RIPK2, PINK1, HDAC5, BIN1, SLC10A2, TGFBR3, HNRNPDL, NCOA1, CCR2, VNN1, DUT, ALCAM, EXO1, AP2B1, OS9, ARPP21, GYPC, ADI1, APOA4, FANCI, AGO2, FADS3, DHRS2, MPG, SPRR1A,
HBA1, DDIT4L, KDELR3, NDRG2, DNAJC3, PTPRK, ITPR3, DUSP8, CCDC136, SYP, ZEB1, MPZL2, PCF11, IPO5, NDUFB6, SP4, ERC2, ATP9A, RALGPS2, GPHN, GCNT2, FCER1G, NFIC, CCL4, RND3,
ACOX1, MGST3, ETS1, RGS1, BASP1, CHPT1, CSNK2A2, TM4SF1, MT-CO2, DUSP2, NFKBIZ, STAT5A, CYP4A11, E2F8, ACHE, STAG1, IGF2BP3, FDPS, SIVA1, RPL28, ADSS2, ANAPC5, LARP6, TOMM70, PTPRA,
KLF2, ALDH6A1, IGFBP6, GPC1, TG, RFC5, DDB2, UBB, PGM1, FLNB, ETV5, SLC39A10, DIO2, KIF22, BCAR3, DAP, GINS1, ABTB1, SLC35A1, CALCA, FBN1, CHAT, GATM, FGF7, MVD,
GBP2, DIAPH3, RFC1, MANEA, MYL7, DOCK4, GASK1B, MPRIP, TBL1X, IDS, FRK, COL13A1, SEM1, ITGAX, COX5B, PC, DCK, PSMB10, CHAF1A, CHAF1B, RRAS2, PCDH7, CCT5, APLN, ALPL,
GRIN2B, FMO1, BOK, KYAT1, MT1F, SHMT1, PSMA5, CBR3, LXN, RAMP2, DPYSL2, NME2, RETSAT, HDC, MTSS1, PROC, DOCK9, SAMHD1, PXDN, PLEKHB1, CYB5R1, SMOC1, MEG3, ACP1, CDS1,
AHCYL1, NKAIN1, HLA-F, ZNF165, NDUFA8, MSC, MYL9, CXCL3, GAST, PXN, ISYNA1, LCP1, PRDX4, CEP55, FOXQ1, GLA, SORL1, NR4A2, FAM20C, PLCG2, RBM5, NEAT1, PEMT, MUTYH, DNAJC9,
NCAPG2, SLC39A4, GAS1, TPT1, TFAM, TIPARP, NGFR, CD83, CDCA5, MYLIP, FAM120B, PEX11A, SYTL4, SMC4, HAND1, ZFP36L2, PNRC1, NDFIP2, WIF1, NMI, RBM24, UBTF, ZFPM1, TIMM23, SRI,
VASN, AVP, PTGER4, YWHAB, CHKA, KIF15, ADCYAP1, KIF20B, TUBA1A, MEIS2, LHX2, ABCB6, PTPN21, UBE3A, REV3L, SMTN, KHK, COL15A1, FOXJ1, ELK3, SHISA2, UQCRFS1, TENT5C, ABCB11, FOXC1,
OGT, SLC7A2, ATP1A2, SOX17, PLCG1, CBS, RAD9A, DENND4A, FBXL3, ASMTL, CA4, SEMA3F, ARHGAP19, PLPP3, NFATC1, CXCL11, PIK3R5, TBX21, COL14A1, KCNK5, CDCA7L, NPAS2, LRIG1, KLHL21, FXYD1,
FNBP1L, EPHB2, HMGN1, TDRD7, ENAH, LTBP4, MAGI1, ELOVL1, CDV3, GDNF, PRSS8, GTSE1, IL13RA1, COQ8A, GRB2, VAT1L, COL2A1, SYT1, XRCC4, PKIB, MPZL1, BAG2, MPZ, MSI2, NNAT,
UNC50, CDC42EP3, TUBA1C, CFDP1, KLHL9, PMM1, TULP4, IGDCC4, LPP, MYO9A, TDRD3, REPS1, TNFRSF18, HDGFL3, C1QTNF6, TINAG, GPM6A, GPX7, MYO5B, FAM13A, PSMB3, GUCY1B1, P2RX7, BARD1, DEPP1,
IRAK1, IER2, PIK3CD, SIGMAR1, IDH1, CLIC4, MSR1, PAWR, NUF2, COL5A2, TCP1, NFYA, ARL4C, TUBG1, CAP2, TJP3, LBR, SLBP, TENT5A, OSBPL1A, NRN1, KLF13, GAS2, RAI14, COX8A,
GRIN1, NCOA3, CYP27B1, STC1, HNF1A, MTR, ICAM3, MAN1A1, AKIRIN2, URI1, RGS11, PTPRB, TMEM41B, ZMYM6, LTF, ITGA2B, PLA2G5, NCOA7, DHRS9, ANK2, ABCA5, POLQ, RAB20, MAPK7, TPP2,
PARD3, CENPI, ASGR1, TAX1BP3, LGR4, SMPDL3A, CXCL16, PSMB9, CDT1, ELN, NCAPG, ABCD3, DNAJB4, OSMR, ANGPT1, GNAI2, ZNF552, CD86, EBP, ADAM17, PSAP, CSNK2A1, BACE1, AVPR1A, SLK,
RAB27B, ANTXR1, S100A13, POLD4, RALA, DDAH2, PLP1, PAX8, GNL3, CRYM, ST3GAL6, BZW1, SPATA18, KYAT3, CAPZA2, PPP1R14C, MDFIC, DPAGT1, ATP11C, GRHL3, SNRPE, THOC1, NUP35, CFH, PTPN11,
COL5A1, ADH1A, TNFAIP6, GPC3, TMEM158, NDRG4, PAK2, NDUFAB1, COX6C, PSMA7, PFN1, CSTF3, VAMP8, NUDT4, IRF3, ACP3, MYH11, HIVEP2, RBMS1, CYP39A1, THBS4, SLC11A2, S100G, DDC, HLA-DMB,
RDM1, NKD2, RAB11FIP1, CSGALNACT1, CHST11, TMCC3, MIR20B, FMN2, FAM3C, TPST2, USP25, SRPX2, ACOT1, RNF144A, BNC2, RELN, SERPINA7, SLC1A4, CPEB2, HOPX, REEP6, PRKAR1A, MYL2, UBE2H, PSMA6,
AHNAK, MBD1, ARHGAP18, DLK1, CYP27A1, ACLY, GCK, INKA2, BIRC7, HSPA1L, MAFG, PML, PNPLA2, LTB, SNAP91, MIR27A, PPP3CB, ACADSB, IL4R, UBE2D2, GALE, DHRS7, MID1IP1, ACTR3, WWTR1,
CD151, SLC15A2, DUSP14, SON, SLC67A1, CCR6, SUMO1, GSTA5, HK1, CDCA8, XPA, EIF5A, RASD1, NDUFA10, MOK, MRPS18A, KANK4, MFNG, OSBPL10, ACTR2, GTPBP1, OLA1, ANKRD28, STYX, SKIC8,
NEFH, NFYB, ECM1, MAPK12, GNG11, MTHFD1L, CLIP1, GAS7, MSX2, RPL17, L1CAM, RECQL4, PPM1B, GATA1, TSPAN8, PPP2R2A, ELOVL3, COX4I1, STS, ADORA2A, KRT10, DBP, CYB5R3, CCR1, NID2,
MAP4, NANOG, DMAC2L, APRT, SLC22A9, HEPH, AZGP1, PPP1CB, IQGAP1, BEX4, CYFIP2, CD27, MTPN, CREB3L2, ARHGAP45, EXOSC5, ATP6V0D1, DDX50, CDC73, IGHM, LMO2, CTHRC1, PTPRO, DUSP13B, RAB3C,
TRIM38, RCAN2, EGLN3, UPP1, FGF21, DCAF4, PNMA2, PDGFRA, VGF, INMT, PPAT, CREG1, SLC6A13, UBE2L6, NNMT, FXYD5, DPYSL4, KNSTRN, OLFM1, PPP1CA, IQGAP2, CDO1, EZH2, ARG2, LSS,
DNAJB9, APLNR, RAB8A, MYBPH, CHD9, PRPF40A, AIF1L, GUK1, REG3G, SRGAP2, ABI2, RIPOR2, WNT4, FBP2, PAPPA, RHEB, PLA2G6, PRIM2, CAVIN3, NDUFV2, BMF, DLC1, MAGEA12, MAGEA6, RPL7,
CXCR1, GYS2, PSMC6, RPS3, SERPINB9, TUBA1B, RASGRP1, IFIH1, MAPK13, CA12, MTHFD1, MSX1, MIR128-1, DSE, MUC2, UGT2B28, DYSF, DENND2B, TRRAP, FUT4, ANKRD17, PHKG2, QKI, AIG1, CCDC88A,
ABTB3, MBD3, TLCD4, RGS20, SP110, ACTA1, CAPN1, OBSCN, TMEM267, CCL11, COL6A2, HNRNPK, AGRN, ABHD4, GREM1, GPRC5A, TSC1, CAMK2N1, NLRP3, STEAP4, MDM4, EPS8, ARPC1B, RBL2, TYR,
INSR, DMD, AOX1, SIPA1L2, RAPGEF3, NTN4, P2RX5, SCRN1, ITM2A, PLXNC1, PURB, NUMB, FAM110B, TCEAL8, GDE1, MAD1L1, GFPT2, MED13, TTC39C, RCBTB2, RCL1, TANC1, POLD2, BCL11B, PCSK6,
RIPK1, GLIPR1, YWHAH, SYNE1, CCN3, CCL8, UQCRC1, GZMB, MASP1, RXRB, LTA, SELL, QSOX1, SLC5A3, ELL2, ANK3, PBX1, ETFB, NAB2, LAPTM5, SLC25A1, ACSL6, NEDD4, HAO2, MECOM,
RFFL, MIR210, SI, BUB3, PRSS2, LIMS1, FOXO4, ARSA, GYPA, DSTN, POLG2, PCSK1, CHCHD3, NCKAP1, TFCP2L1, GIT2, DCLRE1A, NCK1, WWC1, MAGED1, MTA1, MTAP, SH3BGRL3, PEX13, IFT172,
PVT1, RRM1, AQP9, NEFM, NCOR1, SLC1A3, ATF1, BCL10, PDHA1, CAD, CCT3, DLAT, CDK5, CCNL1, PYCARD, CD5L, IMPACT, LPGAT1, SLC39A11, CLEC11A, PJA2, SNRPA1, HDHD3, PCBP1, WDR12,
BCO1, LAMB1, SLC13A3, FZD2, MRE11, NIBAN1, LSP1, LIPC, DIO1, ZNRF2, ENDOG, MRC1, PRODH, H2AC6, GDA, PPM1D, C3, STAT2, ARHGAP9, TNFRSF10C, HAUS1, PUF60, METTL8, ACTN2, PPIH,
NECTIN1, THYN1, DAPK2, GP1BB, SMYD3, HSPB3, KANK1, BMP2K, SLC51A, REEP3, RNASE1, SLC43A1, CAMK1D, CACNB3, LFNG, GFI1, FABP6, FASTKD4, PKMYT1, MADD, YES1, ZCCHC7, MBNL3, NDUFS2, NAIP,
PPM1G, ARL3, PRPF8, CCL7, NR0B2, ARC, SIRPA, PFKL, PRKACB, ADH7, RPL13, SELENBP1, BDKRB2, RPL12, UBE2J1, CITED4, NXF1, ATOX1, LGALS4, SGPP1, COBL, KCND3, PHF11, ABHD6, BANF1,
EGLN1, TPO, SPON2, IVL, CHTF18, AGTPBP1, PCOLCE2, PLEKHO1, RRAGD, EIF4A1, PTP4A3, TIFA, KL, CCK, ADRB3, MEP1A, POLDIP2, ZNF385B, MIR10A, USP18, ROCK2, MX2, CROT, UMPS, LAMA5,
KDM1A, ATP7B, TNNT1, HOXA5, PRTN3, GRIA4, RNF128, TRIM59, PSMD7, RNF19B, RHBDF2, PURA, PIK3R2, GRIK5, SERPINC1, NFE2, GPRC5B, NPR2, SGO2, SGK3, DSG2, LMO4, NELL2, MED13L, SUB1,
ING1, PTPRN2, PHLDB1, MSH3, TBC1D8, SRPK1, AIF1, ITGB6, PAFAH1B1, DNAJB6, HSD17B10, SLC37A4, ASPH, SORT1, IFIT2, GREB1, GINS2, PTK2B, FOXN3, EOMES, FKBP11, TMTC2, CNBP, DARS1, CCL22,
HSPB7, CSPG4, RPIA, RCC1, DNAJB5, NMU, STK4, MNS1, ATP1B2, CNN2, ESRRA, RNF43, PKP4, FOXA3, RBPJ, RPS19, CIDEB, POLD1, TOX3, SPRY1, RIPPLY3, SPIB, LRRC28, SMAGP, ATP13A4,
NSUN6, KCNH5, INHBE, CHRNA4, LAMB3, NCAPH, NCOR2, P4HA1, IDH3A, PKLR, JAG1, MAOB, IL13, GRIK2, RAB11A, SEPHS1, ATP5F1C, SH3GLB1, KRT4, NEK4, CRIM1, EHD4, EIF2B4, MBD2, SEMA3B,
SEC63, CAMK2D, TBXAS1, TLR3, TNS1, GUSB, PCSK9, QPCT, USP9X, CTSZ, NR5A1, PPID, DCLK1, TBK1, ABHD3, SF1, PPFIBP1, FGF18, PMS2, NOLC1, MYO10, DNM2, THPO, GRB7, SSX2IP,
GTF2H1, EPHA4, RAD54B, STIM2, RAB5A, EDA2R, TSPAN31, TRIM28, GALNT10, RNF2, BACH2, TIAM1, PGAM2, SMN2, RNF13, ULBP2, LMF1, CLOCK, ESAM, SLIT1, SLC44A5, SHE, TMEM144, WDSUB1, IGF2R,
ROCK1, EPHA2, ITGB5, SDF2L1, NOX1, MT1E, CD63, WIPI1, SRSF1, ADORA2B, ELOVL5, OPA1, CDK2AP2, GLRX3, ME3, EFEMP2, UROD, CLEC2D, TUBB4B, PDLIM3, ZDHHC2, DEPDC1B, NFE2L3, AGL, SH3BP5,
SEC62, PSMB1, UBE2I, RPS6KA3, FABP2, PLAGL1, HHEX, APCS, ANKMY2, TCF7L1, POU2AF1, DEF8, NUDT18, KAT5, FGD6, AMN1, CBLN1, LMTK1, TMEM64, NFATC4, RPS24, ARPP19, PMS1, PLA2G1B, MTTP,
S1PR2, MYOG, CAVIN1, AARS1, BAIAP2L1, ARL4A, CD81, SEC31A, CDC27, ZFAND5, BCAT2, ACVRL1, MATR3, JAG2, FGD4, RHOBTB3, FGG, AHRR, HAS2, ALOX15, TGM1, UGT2B7, CPN1, LIMCH1, KIF4A,
TCF12, NPL, LGALS7, PCLAF, CPNE8, COLEC12, RIT1, HIBCH, FBXO9, NCALD, THRSP, GAMT, SCD5, IL23A, SLC39A14, INHBB, IL7R, NFIA, S100A2, IBTK, SYNGR3, MIR146B, HBG2, STRAP, ARL2BP,
PGS1, H3C8, PEX11B, MYOZ2, DHX30, CNOT6L, ABHD15, SAV1, CSF3

Gene set: Pancreatic Neoplasms
Link: http://ctdbase.org/detail.go?type=disease&acc=MESH:D010190
